Organism: Homo sapiens
Source: DGIdb

Targets (7):
- ALDH1A1 (aldehyde dehydrogenase 1 family member A1): DTC
- CYP1A2 (cytochrome P450 family 1 subfamily A member 2): DTC
- CYP3A4 (cytochrome P450 family 3 subfamily A member 4): DTC
- EGFR (epidermal growth factor receptor): inhibitor; GuideToPharmacology
- MAPT (microtubule associated protein tau): DTC
- NFKB1 (nuclear factor kappa B subunit 1): DTC
- VDR (vitamin D receptor): DTC

Compound: AG 9
